Organism: Rattus norvegicus
Source: Gene Ontology annotations
Aspect: biological process
Evidence codes: IMP mutant phenotype; ISO sequence orthology

Genes annotated directly (3):
- Efemp2 (EGF-like fibulin extracellular matrix protein 2): involved in, ISO
- Pcsk5 (proprotein convertase subtilisin/kexin type 5): involved in, IMP PMID:14970114
- Prkcz (protein kinase C, zeta): involved in, IMP PMID:16113073

GO term: positive regulation of smooth muscle cell-matrix adhesion
Any process that activates or increases the frequency, rate or extent of smooth muscle cell-matrix adhesion.
Identifier: GO:1905609
Synonyms: up regulation of smooth muscle cell-matrix adhesion; up-regulation of smooth muscle cell-matrix adhesion; upregulation of smooth muscle cell-matrix adhesion
Parent terms: is a positive regulation of cell-matrix adhesion; is a regulation of smooth muscle cell-matrix adhesion
Regulates: positively regulates smooth muscle cell-matrix adhesion
